Organism: Homo sapiens
Source: miEAA, NPInter precursor

microRNAs (1):
hsa-mir-137

microRNA set: RP11-46A10.5
